# aminocarboxymuconate-semialdehyde decarboxylase activity

Organism: Mus musculus
Source: Gene Ontology annotations
Aspect: molecular function
Evidence codes: IEA electronic annotation; ISO sequence orthology; ISS sequence or structural similarity

Catalysis of the reaction: 2-amino-3-carboxymuconate 6-semialdehyde + H+ = 2-aminomuconate 6-semialdehyde + CO2.

Genes annotated directly (1):
- Acmsd (amino carboxymuconate semialdehyde decarboxylase): enables, IEA; ISS; ISO; ISO PMID:12140278

Identifier: GO:0001760
Synonyms: ACMSD activity
Parent terms: is a carboxy-lyase activity
